Organism: Homo sapiens
Source: ChEA3 tissue library, osteoblast
Content: genes co-expressed with the factor in samples of this tissue

Co-expressed genes (300):
EMC3-AS1, UBE2T, CDKN3, CENPN, ARHGEF39, PCLAF, OIP5, RUMY1, SNRPD1, CKS2, TROAP, CENPW, CENPH, PBK, SKA2, MND1, SPC25, BCCIP, PTTG1, CENPQ, SIVA1, EXOSC3, SAC3D1, HMGB2, NUDT1,
SNRPC, MRPL16, CENPM, LRR1, SNRPF, LSM3, MAGOH, SGO1, CMC2, LSM5, EMC9, ITGB3BP, SNRPG, NEK2, DMC1, STRA13, SNRPE, HAUS1, CACYBP, HINT2, GMNN, RBX1, PPIH, MRPS28, RPL30,
RPL39L, SNRPD3, RPA3, PAIP2B, RPS24, NUDCD2, C9orf40, NDUFB8, NDUFB6, MRPL27, MRPL23, TMEM160, RPL32, CCDC34, PSMA4, ANAPC11, CIAO2A, ROMO1, ENY2, SNF8, NDUFS6, TMSB15B, COX6B1, ARL6IP4, SURF2,
PFDN6, RPP30, DCXR, RPS15A, TIMM10, RPS2, TMEM14B, BCL2L12, RAD51C, TMA7, MRPL51, BOLA2B, COX7B, LIPE, COX6B2, MRPS17, FMC1, TMEM256, COA4, TOMM5, RPS17, SUMO2, C16orf95, UQCRH, ATP5PO,
NSMCE4A, MRPL57, SPA17, COX7A2, DPY30, PXMP2, MRPS22, RPL36AL, LYAR, HES6, TOMM6, HMGB1, PSMA2, PAM16, RPS23, BLOC1S1, HMGB3, UQCR10, ECSCR, NDUFA6, NDUFB7, TPRKB, SARNP, ELOB, ANAPC15,
MYL6B, COX8A, MRPL13, MRPL47, NDUFAB1, ITGA2B, MRPS18C, UQCC3, FAM216A, NEDD8, MRPL40, RPL41, SELENOK, RPL36A, IFT25, UBL5, PECAM1, TIPIN, FOXA2, POLR3K, FKBP3, SUMO1, ATP5MJ, H2AC25, MRPL33,
RPS18, HSPE1, RPL39, NDUFB11, GGH, CCDC63, SLIRP, NAA38, HSBP1, ZNF695, PGP, C12orf57, AURKAIP1, NDUFS5, EID2B, HSCB, MAIP1, CCDC51, KRABD1, COX7C, CCDC167, MAD2L2, POLB, NDUFA2, COX6A1,
RPS19BP1, NUF2, MZT2A, DGCR6L, ANKRD39, ZNF3, ATP5IF1, CWC15, PFDN4, CHCHD5, NDUFA1, LSM7, NDUFB4, MRPL14, GCHFR, MRPL1, ITGAE, RPS21, MAGOHB, RPL26, RANGRF, LRRC74BNL, RPL31, PDCD5, GON7,
RPL26L1, ZNHIT3, RPL37A, LSM6, TUBA3C, SMIM26, UQCC2, UQCC5, RPP21, MNS1, SF3B6, EIF3M, PSMB1, OARD1, MRPL18, NDUFV2, HRAS, SCNM1, POLR2I, TRIM7, NUP35, RFC4, MICOS10, NT5C3B, RPL37,
MRPL54, NDUFA11, KNSTRN, ZMAT5, RBM17, ARL16, ENHO, RPS19, BOLA3, BAD, SPATA33, CDC26, NDUFA7, LAGE3, NDC80, SMDT1, RPL34, TMSB15A, GTF2A2, TZMP1, RUMY2, ISOC2, PET100, RPL38, ISY1,
PHF5A, CIAO2B, MAD2L1, IFI27L1, PIN4, HHATL, ESCO2, MRPS21, LAMTOR4, DDT, RPS12, BUB3, SCAND1, HINT1, KLF17, POLR1H, GCSH, NDUFB10, MRPL53, ECEL1P1, ACYP1, NDUFB3, DUT, RPS27A, C8orf88,
MIX23, GADD45GIP1, PTRHD1, RPS20, SEM1, MEA1, COX6C, NDUFC1, NDUFC2, NSA2, AC012314.1, AC012314.2, AC012314.3, AC012314.4, AC012314.5, AC012314.6, ZSCAN16, SNRPA1, ZSWIM7, CMC1, HNRNPA1L3, SPC24, SSBP1, CISD3, MRPS24

Transcription factor: CENPA (centromere protein A)
